PPP1R16A (Homo sapiens): relations recorded in MSigDB transcription factor motif sets

PPP1R16A has its expression controlled by AR; GATA1; ITGAL; MTF1; PAX4; PRRX2; TLX2; VSX1; ZNF423.